Organism: Mus musculus
Source: MSigDB 2026.2.Mm, GO cellular component

Members (53):
- Bud13 (BUD13 homolog)
- Cwc22 (CWC22 spliceosome-associated protein)
- Cwc22rt3 (CWC22 spliceosome-associated protein, retrotransposed 3)
- Cwc27 (CWC27 spliceosome-associated protein)
- Dhx16 (DEAH-box helicase 16)
- Eftud2 (elongation factor Tu GTP binding domain containing 2)
- Ik (IK cytokine)
- Lsm2 (LSM2 homolog, U6 small nuclear RNA and mRNA degradation associated)
- Lsm3 (LSM3 homolog, U6 small nuclear RNA and mRNA degradation associated)
- Lsm4 (LSM4 homolog, U6 small nuclear RNA and mRNA degradation associated)
- Lsm5 (LSM5 homolog, U6 small nuclear RNA and mRNA degradation associated)
- Lsm6 (LSM6 homolog, U6 small nuclear RNA and mRNA degradation associated)
- Lsm7 (LSM7 homolog, U6 small nuclear RNA and mRNA degradation associated)
- Lsm8 (LSM8 homolog, U6 small nuclear RNA associated)
- Magohb (mago homolog B, exon junction complex core component)
- Mfap1a (microfibrillar-associated protein 1A)
- Mfap1b (microfibrillar-associated protein 1B)
- Naa12 (N(alpha)-acetyltransferase 12, NatA catalytic subunit)
- Phf5a (PHD finger protein 5A)
- Prpf3 (pre-mRNA processing factor 3)
- Prpf31 (pre-mRNA processing factor 31)
- Prpf38a (PRP38 pre-mRNA processing factor 38 (yeast) domain containing A)
- Prpf4 (pre-mRNA processing factor 4)
- Prpf6 (pre-mRNA splicing factor 6)
- Prpf8 (pre-mRNA processing factor 8)
- Rbmx2 (RNA binding motif protein, X-linked 2)
- Rnf113a1 (ring finger protein 113A1)
- Rnf113a2 (ring finger protein 113A2)
- Sart1 (squamous cell carcinoma antigen recognized by T cells 1)
- Sf3a1 (splicing factor 3a, subunit 1)
- Sf3a2 (splicing factor 3a, subunit 2)
- Sf3a3 (splicing factor 3a, subunit 3)
- Sf3b1 (splicing factor 3b, subunit 1)
- Sf3b2 (splicing factor 3b, subunit 2)
- Sf3b3 (splicing factor 3b, subunit 3)
- Sf3b4 (splicing factor 3b, subunit 4)
- Sf3b5 (splicing factor 3b, subunit 5)
- Smu1 (smu-1 suppressor of mec-8 and unc-52 homolog (C. elegans))
- Snip1 (Smad nuclear interacting protein 1)
- Snrnp200 (small nuclear ribonucleoprotein 200 (U5))
- Snrpa1 (small nuclear ribonucleoprotein polypeptide A')
- Snrpb (small nuclear ribonucleoprotein B)
- Snrpb2 (U2 small nuclear ribonucleoprotein B)
- Snrpd1 (small nuclear ribonucleoprotein D1)
- Snrpd2 (small nuclear ribonucleoprotein D2)
- Snrpd3 (small nuclear ribonucleoprotein D3)
- Snrpe (small nuclear ribonucleoprotein E)
- Snrpf (small nuclear ribonucleoprotein polypeptide F)
- Snrpg (small nuclear ribonucleoprotein polypeptide G)
- Snu13 (SNU13 homolog, small nuclear ribonucleoprotein (U4/U6.U5))
- Srrm2 (serine/arginine repetitive matrix 2)
- Wbp4 (WW domain binding protein 4)
- Zmat2 (zinc finger, matrin type 2)

Set: GOCC_U2_TYPE_PRECATALYTIC_SPLICEOSOME
U2-type precatalytic spliceosome
Exact source: GO:0071005
